Organism: Homo sapiens
Source: Harmonizome dataset CCLE Cell Line Gene Mutation Profiles
Set type: cell line
Association: gene-cell line associations by mutation of gene in cell line
Measurement: gene mutation by hybrid capture sequencing

Genes (107):
- COQ8A (coenzyme Q8A)
- FGFR3 (fibroblast growth factor receptor 3)
- CDC73 (cell division cycle 73)
- PIK3C2G (phosphatidylinositol-4-phosphate 3-kinase catalytic subunit type 2 gamma)
- RPTOR (regulatory associated protein of MTOR complex 1)
- SNX19 (sorting nexin 19)
- ITK (IL2 inducible T cell kinase)
- CSF1R (colony stimulating factor 1 receptor)
- PGGT1B (protein geranylgeranyltransferase type I subunit beta)
- ROCK1 (Rho associated coiled-coil containing protein kinase 1)
- EGFR (epidermal growth factor receptor)
- KAT6B (lysine acetyltransferase 6B)
- HNF1A (HNF1 homeobox A)
- CEP43 (centrosomal protein 43)
- CDK18 (cyclin dependent kinase 18)
- NFIA (nuclear factor I A)
- CLTCL1 (clathrin heavy chain like 1)
- MAML3 (mastermind like transcriptional coactivator 3)
- NPM1 (nucleophosmin 1)
- CHD1 (chromodomain helicase DNA binding protein 1)
- NR1H2 (nuclear receptor subfamily 1 group H member 2)
- MAP3K8 (mitogen-activated protein kinase kinase kinase 8)
- ADAM28 (ADAM metallopeptidase domain 28)
- PPP3R1 (protein phosphatase 3 regulatory subunit B, alpha)
- NIPBL (NIPBL cohesin loading factor)
- NUP214 (nucleoporin 214)
- DDR2 (discoidin domain receptor tyrosine kinase 2)
- ETV1 (ETS variant transcription factor 1)
- AKAP12 (A-kinase anchoring protein 12)
- MAML2 (mastermind like transcriptional coactivator 2)
- NOTCH4 (notch receptor 4)
- EPHA6 (EPH receptor A6)
- DGKG (diacylglycerol kinase gamma)
- FASLG (Fas ligand)
- CD79B (CD79b molecule)
- BRAF (B-Raf proto-oncogene, serine/threonine kinase)
- RFC4 (replication factor C subunit 4)
- TRIM33 (tripartite motif containing 33)
- KDM5A (lysine demethylase 5A)
- JAG2 (jagged canonical Notch ligand 2)
- CSMD3 (CUB and Sushi multiple domains 3)
- CHD9 (chromodomain helicase DNA binding protein 9)
- FANCD2 (FA complementation group D2)
- VEGFC (vascular endothelial growth factor C)
- ALPK1 (alpha kinase 1)
- ILK (integrin linked kinase)
- MAPKAPK3 (MAPK activated protein kinase 3)
- NPRL2 (NPR2 like, GATOR1 complex subunit)
- PRKCA (protein kinase C alpha)
- FASN (fatty acid synthase)
- LRP6 (LDL receptor related protein 6)
- MNX1 (motor neuron and pancreas homeobox 1)
- BRSK2 (BR serine/threonine kinase 2)
- CUBN (cubilin)
- BCL9 (BCL9 transcription coactivator)
- MYH11 (myosin heavy chain 11)
- PRKDC (protein kinase, DNA-activated, catalytic subunit)
- STK25 (serine/threonine kinase 25)
- ADGRG4 (adhesion G protein-coupled receptor G4)
- FLI1 (Fli-1 proto-oncogene, ETS transcription factor)
- FMN2 (formin 2)
- TEC (tec protein tyrosine kinase)
- MAST4 (microtubule associated serine/threonine kinase family member 4)
- GATA1 (GATA binding protein 1)
- CACNA1F (calcium voltage-gated channel subunit alpha1 F)
- ITGA5 (integrin subunit alpha 5)
- TRIO (trio Rho guanine nucleotide exchange factor)
- CREB3L2 (cAMP responsive element binding protein 3 like 2)
- MSH3 (mutS homolog 3)
- MAP3K10 (mitogen-activated protein kinase kinase kinase 10)
- TYK2 (tyrosine kinase 2)
- MAP3K1 (mitogen-activated protein kinase kinase kinase 1)
- BCR (BCR activator of RhoGEF and GTPase)
- GUCY2C (guanylate cyclase 2C)
- MAPK10 (mitogen-activated protein kinase 10)
- SGK1 (serum/glucocorticoid regulated kinase 1)
- TNN (tenascin N)
- AURKC (aurora kinase C)
- MECOM (MDS1 and EVI1 complex locus)
- PDGFRA (platelet derived growth factor receptor alpha)
- CCR1 (C-C motif chemokine receptor 1)
- TTN (titin)
- SH3GL1 (SH3 domain containing GRB2 like 1, endophilin A2)
- GRIA3 (glutamate ionotropic receptor AMPA type subunit 3)
- CPAMD8 (C3 and PZP like alpha-2-macroglobulin domain containing 8)
- INHBA (inhibin subunit beta A)
- ERN2 (endoplasmic reticulum to nucleus signaling 2)
- PAX3 (paired box 3)
- WRN (WRN RecQ like helicase)
- COL1A1 (collagen type I alpha 1 chain)
- TGFB2 (transforming growth factor beta 2)
- CTNNA2 (catenin alpha 2)
- RECQL4 (RecQ like helicase 4)
- KLK7 (kallikrein related peptidase 7)
- RABEP1 (rabaptin, RAB GTPase binding effector protein 1)
- NF1 (neurofibromin 1)
- WAS (WASP actin nucleation promoting factor)
- GPR141 (G protein-coupled receptor 141)
- CSNK1A1L (casein kinase 1 alpha 1 like)
- BRCA2 (BRCA2 DNA repair associated)
- SACS (sacsin molecular chaperone)
- TLK1 (tousled like kinase 1)
- RPS6KL1 (ribosomal protein S6 kinase like 1)
- FN1 (fibronectin 1)
- ATM (ATM serine/threonine kinase)
- ITPR2 (inositol 1,4,5-trisphosphate receptor type 2)
- NCAM1 (neural cell adhesion molecule 1)

Gene set: HS695T
disease: amelanotic melanoma (skin primary) (Cell Line Ontology, CLO_0004053)
